RHOA GTPase cycle
Rattus norvegicus, Reactome, Enrichment Map gene sets

Identifier: 10186871
Note: members projected from human orthologs

Genes (139):
- Myo9a (myosin IXA)
- Pcdh7 (protocadherin 7)
- Mcf2 (MCF.2 cell line derived transforming sequence)
- Acbd5 (acyl-CoA binding domain containing 5)
- Arhgap1 (Rho GTPase activating protein 1)
- Stk10 (serine/threonine kinase 10)
- Lman1 (lectin, mannose-binding, 1)
- Arhgap26 (Rho GTPase activating protein 26)
- Arhgef3 (Rho guanine nucleotide exchange factor 3)
- Gmip (Gem-interacting protein)
- Rasgrf2 (RAS protein-specific guanine nucleotide-releasing factor 2)
- Mcf2l (MCF.2 cell line derived transforming sequence-like)
- Cavin1 (caveolae associated protein 1)
- Arhgdib (Rho GDP dissociation inhibitor beta)
- Def6 (DEF6 guanine nucleotide exchange factor)
- Arhgap28 (Rho GTPase activating protein 28)
- Iqgap3 (IQ motif containing GTPase activating protein 3)
- Kalrn (kalirin, RhoGEF kinase)
- Vamp3 (vesicle-associated membrane protein 3)
- Arhgap32 (Rho GTPase activating protein 32)
- Vav2 (vav guanine nucleotide exchange factor 2)
- Trio (trio Rho guanine nucleotide exchange factor)
- Aaas (aladin WD repeat nucleoporin)
- Slk (STE20-like kinase)
- Net1 (neuroepithelial cell transforming 1)
- Stx5 (syntaxin 5)
- Anln (anillin, actin binding protein)
- Rock1 (Rho-associated coiled-coil containing protein kinase 1)
- Tmem87a (transmembrane protein 87A)
- Vma22 (vacuolar ATPase assembly factor VMA22)
- Arhgef1 (Rho guanine nucleotide exchange factor 1)
- Arhgdia (Rho GDP dissociation inhibitor alpha)
- Pik3r1 (phosphoinositide-3-kinase regulatory subunit 1)
- Arap2 (ArfGAP with RhoGAP domain, ankyrin repeat and PH domain 2)
- Depdc1b (DEP domain containing 1B)
- Bcap31 (B-cell receptor-associated protein 31)
- Arhgap8 (Rho GTPase activating protein 8)
- Vav1 (vav guanine nucleotide exchange factor 1)
- Srgap1 (SLIT-ROBO Rho GTPase activating protein 1)
- Cit (citron rho-interacting serine/threonine kinase)
- Abr (ABR activator of RhoGEF and GTPase)
- Tfrc (transferrin receptor)
- Atp6ap1 (ATPase H+ transporting accessory protein 1)
- Snap23 (synaptosome associated protein 23)
- Bcr (BCR activator of RhoGEF and GTPase)
- Ykt6 (YKT6 vesicular SNARE protein)
- Prex2 (phosphatidylinositol-3,4,5-trisphosphate-dependent Rac exchange factor 2)
- Stard13 (StAR-related lipid transfer domain containing 13)
- Arhgef28 (Rho guanine nucleotide exchange factor 28)
- Arhgap4 (Rho GTPase activating protein 4)
- Stard8 (StAR-related lipid transfer domain containing 8)
- Pkn1 (protein kinase N1)
- Diaph1 (diaphanous-related formin 1)
- Actc1 (actin, alpha, cardiac muscle 1)
- C1qbp (complement C1q binding protein)
- Racgap1 (Rac GTPase-activating protein 1)
- Flot2 (flotillin 2)
- Vav3 (vav guanine nucleotide exchange factor 3)
- Arhgap9 (Rho GTPase activating protein 9)
- Cav1 (caveolin 1)
- Arhgap45 (Rho GTPase activating protein 45)
- Arhgef17 (Rho guanine nucleotide exchange factor 17)
- Flot1 (flotillin 1)
- Rock2 (Rho-associated coiled-coil containing protein kinase 2)
- Arhgef11 (Rho guanine nucleotide exchange factor 11)
- Tiam1 (TIAM Rac1 associated GEF 1)
- Mcam (melanoma cell adhesion molecule)
- Arhgap23 (Rho GTPase activating protein 23)
- Pgrmc2 (progesterone receptor membrane component 2)
- Rtkn (rhotekin)
- Arhgef10l (Rho guanine nucleotide exchange factor 10 like)
- Ophn1 (oligophrenin 1)
- Pik3r2 (phosphoinositide-3-kinase regulatory subunit 2)
- Plekhg6 (pleckstrin homology and RhoGEF domain containing G6)
- Plekhg3 (pleckstrin homology and RhoGEF domain containing G3)
- Stom (stomatin)
- Jup (junction plakoglobin)
- Arhgap5 (Rho GTPase activating protein 5)
- Arhgap10 (Rho GTPase activating protein 10)
- Sowahc (sosondowah ankyrin repeat domain family member C)
- Fam13a (family with sequence similarity 13, member A)
- Arhgef25 (Rho guanine nucleotide exchange factor 25)
- Dock2 (dedicator of cytokinesis 2)
- Obscn (obscurin, cytoskeletal calmodulin and titin-interacting RhoGEF)
- Vangl1 (VANGL planar cell polarity protein 1)
- Arhgap40 (Rho GTPase activating protein 40)
- Arhgap29 (Rho GTPase activating protein 29)
- Myo9b (myosin IXb)
- Ngef (neuronal guanine nucleotide exchange factor)
- Pld1 (phospholipase D1)
- Stbd1 (starch binding domain 1)
- Fmnl3 (formin-like 3)
- Ddrgk1 (DDRGK domain containing 1)
- Rhoa (ras homolog family member A)
- Plekhg5 (pleckstrin homology and RhoGEF domain containing G5)
- Maco1 (macoilin 1)
- Emc3 (ER membrane protein complex subunit 3)
- Arhgap19 (Rho GTPase activating protein 19)
- Diaph3 (diaphanous-related formin 3)
- Rhpn1 (rhophilin, Rho GTPase binding protein 1)
- Arhgap21 (Rho GTPase activating protein 21)
- Arhgap20 (Rho GTPase activating protein 20)
- Scfd1 (sec1 family domain containing 1)
- Faf2 (Fas associated factor family member 2)
- Arhgap22 (Rho GTPase activating protein 22)
- Arhgap42 (Rho GTPase activating protein 42)
- Arhgef19 (Rho guanine nucleotide exchange factor 19)
- Prex1 (phosphatidylinositol-3,4,5-trisphosphate-dependent Rac exchange factor 1)
- Arhgef10 (Rho guanine nucleotide exchange factor 10)
- Rhpn2 (rhophilin, Rho GTPase binding protein 2)
- Ktn1 (kinectin 1)
- Arhgap11a (Rho GTPase activating protein 11A)
- Pkn2 (protein kinase N2)
- Arhgap31 (Rho GTPase activating protein 31)
- Farp1 (FERM, ARH/RhoGEF and pleckstrin domain protein 1)
- Daam1 (dishevelled associated activator of morphogenesis 1)
- Ect2 (epithelial cell transforming 2)
- Arhgef15 (Rho guanine nucleotide exchange factor 15)
- Akap13 (A-kinase anchoring protein 13)
- Arap3 (ArfGAP with RhoGAP domain, ankyrin repeat and PH domain 3)
- Tjp2 (tight junction protein 2)
- Tex2 (testis expressed 2)
- Arap1 (ArfGAP with RhoGAP domain, ankyrin repeat and PH domain 1)
- Arhgap30 (Rho GTPase activating protein 30)
- Iqgap1 (IQ motif containing GTPase activating protein 1)
- Arhgap18 (Rho GTPase activating protein 18)
- Hmox2 (heme oxygenase 2)
- Dlc1 (DLC1 Rho GTPase activating protein)
- Arhgap44 (Rho GTPase activating protein 44)
- Arhgef5 (Rho guanine nucleotide exchange factor 5)
- Lbr (lamin B receptor)
- Tagap (T-cell activation RhoGTPase activating protein)
- Arhgef12 (Rho guanine nucleotide exchange factor 12)
- Arhgap35 (Rho GTPase activating protein 35)
- Arhgap24 (Rho GTPase activating protein 24)
- Arhgef2 (Rho/Rac guanine nucleotide exchange factor 2)
- Vapb (VAMP associated protein B and C)
- Abcd3 (ATP binding cassette subfamily D member 3)
- Arhgef7 (Rho guanine nucleotide exchange factor 7)
